# ARID1B

Organism: Homo sapiens
Source: Harmonizome dataset Pathway Commons Protein-Protein Interactions
Set type: interacting protein
Association: protein-protein associations from low-throughput or high-throughput protein-protein interaction data
Measurement: association by data aggregation

AT rich interactive domain 1B (SWI1-like). This locus encodes an AT-rich DNA interacting domain-containing protein. The encoded protein is a component of the SWI/SNF chromatin remodeling complex and may play a role in cell-cycle activation. The protein encoded by this locus is similar to AT-rich interactive domain-containing protein 1A. These two proteins function as alternative, mutually exclusive ARID-subunits of the SWI/SNF complex. The associated complexes play opposing roles. Alternatively spliced transcript variants encoding different isoforms have been described. [provided by RefSeq, Feb 2012] (NCBI Entrez Gene Database, 57492)

Genes (99):
ACTB, ACTL6A, ALPP, AMOTL1, AMOTL2, APOBEC3B, ARID1A, ARID2, ASCC3, ATG4B, ATG7, ATXN2, ATXN2L, BCL7A, BCL7B, BCL9L, BEND3, BRD7, CAND1, CHD8, CLK3, CNN3, CSNK2B, CUL2, DDB2,
DHX30, DPF2, E2F1, E2F4, E2F5, ELOC, ENO1, EPAS1, GABARAP, GABARAPL1, GABARAPL2, H2BC21, H3C15, H3C2, H4C6, HDAC3, HELZ, HNRNPA2B1, KAT5, KDM5B, LEFTY2, LRPAP1, MCAT, MEIS1, MLLT1,
MPDZ, NCOR2, NEDD4, NSMAF, NUFIP2, OGDH, PALS1, PATJ, PBRM1, PBXIP1, PHF10, PML, PRMT5, PYGM, RANGAP1, RASSF8, RBM33, RBX1, RELB, RLF, SART1, SMAD2, SMAD9, SMARCA1, SMARCA2,
SMARCA4, SMARCB1, SMARCC1, SMARCC2, SMARCD1, SMARCD2, SMARCE1, SS18, STAT3, STBD1, STOM, SUMO2, SUMO3, TEAD1, TEAD3, TP53BP2, TSLIG3A, TSR1, UBC, YAP1, YLPM1, YWHAG, YWHAH, ZNF106

Link: http://www.ncbi.nlm.nih.gov/gene/57492
